polymyositis
Mus musculus, Rat Genome Database disease ontology annotations

A myositis that is characterized by muscle weakness affecting both sides of your body.

Identifier: DOID:0080745
Synonyms: idiopathic polymyositis; Multiple Myositis; Myositides, Multiple; polymyositides; polymyositis ossificans
Parent terms: is a autoimmune disease of musculoskeletal system; is a primary immunodeficiency disease; is a myositis
Child terms with annotated genes: dermatomyositis (41)
Evidence codes: IEP expression pattern; ISO sequence orthology

Genes annotated directly (20):
- Ccr2 (C-C motif chemokine receptor 2): ISO PMID:15772970
- Cx3cl1 (C-X3-C motif chemokine ligand 1): ISO PMID:22394569
- Cyp27b1 (cytochrome P450, family 27, subfamily b, polypeptide 1): ISO from CTD PMID:20427501
- Eln (elastin): ISO PMID:12643515
- Hgf (hepatocyte growth factor): disease progression, ISO PMID:8952317
- Ifng (interferon gamma): ISO PMID:19953283
- Il18 (interleukin 18): ISO PMID:20601655
- Il1a (interleukin 1 alpha): ISO from CTD PMID:7979221
- Il1b (interleukin 1 beta): ISO from CTD PMID:7979221
- Il4 (interleukin 4): ISO PMID:19953283
- Il6 (interleukin 6): ISO from CTD PMID:7979221
- Mmp1a (matrix metallopeptidase 1a (interstitial collagenase)): IEP PMID:11157561
- Mmp9 (matrix metallopeptidase 9): ISO PMID:11157561
- Pms1 (PMS1 homolog 1, mismatch repair system component): ISO PMID:15856462
- Robo1 (roundabout guidance receptor 1): ISO PMID:32213157
- Slit2 (slit guidance ligand 2): ISO PMID:32213157
- Stat4 (signal transducer and activator of transcription 4): susceptibility, ISO PMID:24632671
- Tnf (tumor necrosis factor): ISO from CTD PMID:7979221
- Tnfrsf1a (tumor necrosis factor receptor superfamily, member 1a): severity, ISO PMID:11055823
- Tnfrsf1b (tumor necrosis factor receptor superfamily, member 1b): severity, ISO PMID:11055823

Further genes annotated to more specific terms (26):
- Angptl2 (angiopoietin-like 2)
- C2 (complement C2)
- C3 (complement component 3)
- C9 (complement component 9)
- Cd36 (CD36 molecule)
- Cd40 (CD40 antigen)
- Cd40lg (CD40 ligand)
- Cfb (complement factor B)
- Dock11 (dedicator of cytokinesis 11)
- Fas (Fas cell surface death receptor)
- Gstm1 (glutathione S-transferase, mu 1)
- H2-Aa (histocompatibility 2, class II antigen A, alpha)
- H2-M2 (histocompatibility 2, M region locus 2)
- H2-Q4 (histocompatibility 2, Q region locus 4)
- Havcr2 (hepatitis A virus cellular receptor 2)
- Ikbkg (inhibitor of kappaB kinase gamma)
- Lta (lymphotoxin A)
- Mbl2 (mannose-binding lectin (protein C) 2)
- Otulin (OTU deubiquitinase with linear linkage specificity)
- Psmb8 (proteasome (prosome, macropain) subunit, beta type 8 (large multifunctional peptidase 7))
- Thbd (thrombomodulin)
- Tlr2 (toll-like receptor 2)
- Tlr4 (toll-like receptor 4)
- Tlr9 (toll-like receptor 9)
- Tnfrsf13b (tumor necrosis factor receptor superfamily, member 13b)
- Vdr (vitamin D (1,25-dihydroxyvitamin D3) receptor)
